Organism: Rattus norvegicus
Source: Rat Genome Database disease ontology annotations
Evidence codes: ISO sequence orthology

Genes annotated directly (1):
- Gemin5 (gem (nuclear organelle) associated protein 5): ISO from OMIM; ISO from ClinVar PMID:23892092

Disease: neurodevelopmental disorder with cerebellar atrophy and motor dysfunction
An autosomal recessive intellectual developmental disorder characterized by cerebellar atrophy and global developmental delay with cognitive impairment, speech delay, and prominent motor abnormalities including axial hypotonia, gait ataxia, and appendicular spasticity that has material basis in homozygous or compound heterozygous mutation in the GEMIN5 gene on chromosome 5q33.2.
Identifier: DOID:0070443
Synonyms: GEMIN5-RELATED NEURODEVELOPMENTAL DISORDER; NEDCAM
Parent terms: is a autosomal recessive intellectual developmental disorder; is a primary cerebellar degeneration
